# Congenital contractural arachnodactyly

Organism: Homo sapiens
Source: Enrichr library Rare Diseases AutoRIF ARCHS4 Predictions
Set type: genes associated with a disease
Resource: https://amp.pharm.mssm.edu/geneshot/

Genes (200):
ABCC1, ABL1, ACTN1, ACTN4, ADAMTS2, ADGRA2, AKT1, AKT1S1, ANAPC2, ANKRD52, APH1A, ATXN7L3, BAX, BCL9L, BMP1, C1R, CALR, CAPNS1, CARM1, CAVIN1, CCDC80, CD151, CD248, CDC42BPB, CDC42EP1,
CENPB, CHPF, CHPF2, CIC, CKAP4, CLIC4, CNOT12, COL12A1, COL16A1, COL1A1, COL5A1, COL6A1, COL6A2, COL6A3, CRIM1, CRTAP, CTDSP1, CYB5R3, DAPK3, DDR2, DNM2, DVL3, ECE1, EFEMP2, EHD2,
EIF4G1, EMILIN1, ERF, ERGIC1, EVC, EXT1, FBLN2, FKBP10, FLII, FLNA, FN1, FRMD6, FSTL1, GAA, GALNT10, GALNT2, GANAB, GAS6, GNAI2, GNB2, GRINA, HDLBP, HEG1, IGF2R, IGFBP4,
INF2, INPPL1, INTS1, ISY1-RAB43, ITGB1, ITGB5, KIRREL1, KLF16, LAMB1, LAMB2, LAMC1, LAMP1, LASP1, LGALS1, LMF2, LMNA, LOXL1, LOXL2, LRP1, LRP10, LRRC59, LTBP2, MAN1B1, MAPKAPK2, MARVELD1,
MGAT1, MGAT4B, MINK1, MMP14, MOGS, MRC2, MRGPRF, MXRA8, MYH9, MYO1C, MYO9B, MYOF, NACC1, NAGLU, NDST1, NIBAN2, NID1, NOMO1, NOMO2, NOP9, NOTCH2, NUCB1, OGFR, P4HB, PARVA,
PCOLCE, PDGFRB, PDLIM7, PHRF1, PIEZO1, PLOD1, PLOD3, PLXNB2, PNPLA6, POFUT2, PRKCSH, PTK7, PXDC1, PXDN, PXN, QSOX1, RAB11FIP5, RAB35, RAB5C, RCN3, RPS6KA4, RRAS, RRBP1, SBNO2, SCAF1,
SDF4, SEC61A1, SELENON, SEPTIN9, SERPINH1, SH3BP5L, SHC1, SKI, SLC12A4, SLC16A3, SLC38A10, SLC39A7, SLC4A2, SNX33, STC2, SUPT6H, SURF4, SYDE1, SZRD1, TAOK2, TBC1D2B, TFE3, TGFBI, TGOLN2, TIMP2,
TLN1, TMEM127, TMEM184B, TMEM214, TMEM63B, TNFRSF1A, TPD52L2, TPM4, TRAF7, TRAM2, TSPAN4, TTYH3, U2AF2, UPF1, VASN, VEGFC, WDR1, WDR81, WNT5B, ZC3H7B, ZDHHC5, ZDHHC7, ZNF469, ZNF865, ZYX
